Phenotype: short labellar taste bristle S-b
Species: Drosophila melanogaster
Database: FlyBase phenotype annotations (phenotypic class, or the anatomical structure affected)
Description: Bitter-sensitive short labellar taste bristle that detects a wide range of bitter stimuli, with a greater response to most stimuli than the S-a group (Weiss et al., 2011).
Identifier: FBbt:00048162
Synonyms: broad bitter-sensitive labellar taste bristle S-b; S-b sensillum
Parent terms: is a short labellar taste bristle; is a bitter-sensitive labellar taste bristle

Genes whose perturbation gives this phenotype (6):
- Gr22e (Gustatory receptor 22e): Gr22e<LL05566> (adult stage) PMID:35346814
- Gr8a (Gustatory receptor 8a): Gr8a<1> PMID:22279227
- Gr98a (Gustatory receptor 98a): Gr98a<1> (adult stage) PMID:35346814
- Gr9a (Gustatory receptor 9a): Gr9a<1> (adult stage) PMID:35346814
- Ir7a (Ionotropic receptor 7a): Ir7a<1> PMID:30726729
- OtopLa (Otopetrin-like a): OtopLa<lexA1> PMID:34911758
